# C-terminal protein deglutamylation

Organism: Mus musculus
Source: Gene Ontology annotations
Aspect: biological process
Evidence codes: ISO sequence orthology

The removal of a C-terminal, gene-encoded glutamate residue from a protein.

Genes annotated directly (1):
- Agtpbp1 (ATP/GTP binding protein 1): involved in, ISO

Identifier: GO:0035609
Synonyms: protein primary sequence deglutamylation
Parent terms: is a C-terminal protein amino acid modification; is a protein deglutamylation
